Curated Gene Ontology annotations of one organism
Evidence codes: IDA direct assay

CD8-positive, alpha-beta T cell activation (biological process, GO:0036037)
- IL-2 (Interleukin): involved in, IDA PMID:12902481

cell activation (biological process, GO:0001775)
- IL-2: involved in, IDA (occurs in gamma-delta T cell; occurs in alpha-beta T cell) PMID:24339981

positive regulation of gene expression (biological process, GO:0010628)
- IL-2: involved in, IDA (occurs in alpha-beta T cell; occurs in gamma-delta T cell) PMID:24339981

positive regulation of lymphocyte proliferation (biological process, GO:0050671)
- IL-2: involved in, IDA PMID:12902481

Organism: Gallus gallus murghi
